# abnormal blastocyst morphology

Organism: Mus musculus
Source: Mouse Genome Informatics, Mammalian Phenotype annotations of single-gene genotypes

any structural anomaly of the preimplantation embryo of mammals consisting of a hollow sphere of cells with an outer cell layer (trophoblast) that forms the placenta, a fluid-filled cavity (blastocoele), and a cluster of cells on the interior (the inner cell mass) that forms the embryo

Genes whose perturbation gives this phenotype (26):
- Tpt1 (tumor protein, translationally-controlled 1): Tpt1<tm1Kefu>/Tpt1<tm1Kefu> PMID:19364479
- Mcm10 (minichromosome maintenance 10 replication initiation factor): Mcm10<tm1Hlee>/Mcm10<tm1Hlee> PMID:21693137
- Med28 (mediator complex subunit 28): Med28<tm1.2Vra>/Med28<tm1.2Vra> PMID:26445504
- Hspa5 (heat shock protein family A (Hsp70) member 5): Hspa5<tm1.1Alee>/Hspa5<tm1.1Alee> PMID:16847323
- Racgap1 (Rac GTPase-activating protein 1): Racgap1<Gt(pSABetageo)11Huy>/Racgap1<Gt(pSABetageo)11Huy> PMID:11287179
- Bub1b (BUB1B, mitotic checkpoint serine/threonine kinase): Bub1b<Gt(neo-btk)1Dai>/Bub1b<Gt(neo-btk)1Dai> PMID:14576056
- Ipo7 (importin 7): Ipo7<em1(IMPC)Mbp>/Ipo7<em1(IMPC)Mbp>
- Fen1 (flap structure specific endonuclease 1): Fen1<tm1Klng>/Fen1<tm1Klng> PMID:12861020
- Arpc3 (actin related protein 2/3 complex, subunit 3): Arpc3<Tn(sb-lacZ,GFP)T5.117Jtak>/Arpc3<Tn(sb-lacZ,GFP)T5.117Jtak> PMID:16880528; Arpc3<Tn(sb-lacZ,GFP)T5.117Jtak>/Arpc3<tm1Jtak> PMID:16880528
- Cdk1 (cyclin dependent kinase 1): Cdk1<tm2.2Kald>/Cdk1<tm2.2Kald> PMID:22355113
- Gnl3 (guanine nucleotide binding protein nucleolar 3): Gnl3<Gt(W223E05)Wrst>/Gnl3<Gt(W223E05)Wrst> PMID:17000755
- Nelfb (negative elongation factor complex member B): Nelfb<tm1.2Roli>/Nelfb<tm1.2Roli> PMID:19340312
- Brk1 (BRICK1, SCAR/WAVE actin-nucleating complex subunit): Brk1<Gt(DC0002)Wtsi>/Brk1<Gt(DC0002)Wtsi> PMID:20861187
- Znhit2 (zinc finger, HIT domain containing 2): Znhit2<em1(IMPC)J>/Znhit2<em1(IMPC)J> PMID:39194072
- Zc3h4 (zinc finger CCCH-type containing 4): Zc3h4<em1(IMPC)Mbp>/Zc3h4<em1(IMPC)Mbp> PMID:33246328
- Ptpn11 (protein tyrosine phosphatase, non-receptor type 11): Ptpn11<tm5Bgn>/Ptpn11<tm5Bgn> PMID:16516835
- Snap23 (synaptosomal-associated protein 23): Snap23<tm1.1Paro>/Snap23<tm1.1Paro> PMID:21479242
- Actr3 (ARP3 actin-related protein 3): Actr3<Gt(A009F03)Vau>/Actr3<Gt(A009F03)Vau> PMID:18035060; Actr3<Gt(A009F03)Vau>/Actr3<+> PMID:18035060
- Pikfyve (phosphoinositide kinase, FYVE type zinc finger containing): Pikfyve<tm1.2Ashi>/Pikfyve<tm1.2Ashi> PMID:21349843
- Espl1 (extra spindle pole bodies 1, separase): Espl1<tm1.2Tno>/Espl1<tm1.2Tno> PMID:16533944
- Tgs1 (trimethylguanosine synthase 1): Tgs1<tm1.2Jkr>/Tgs1<tm1.2Jkr> PMID:22982455
- C3 (complement component 3): C3<tm1Crr>/C3<tm1Crr> PMID:19205046
- Hba (hemoglobin alpha chain complex): Hba<th-J>/Hba<th-J> PMID:7589805
- Rpl38 (ribosomal protein L38): Rpl38<Ts>/Rpl38<Ts> PMID:7373273
- Cdx2 (caudal type homeobox 2): Cdx2<tm1Fbe>/Cdx2<tm1Fbe> PMID:15788452
- Fgfr1 (fibroblast growth factor receptor 1): Fgfr1<tm5.2Sor>/Fgfr1<tm5.2Sor> PMID:26341559

Further genes annotated to more specific terms (225):
Thbd, Mnat1, Lin9, Cdc7, Socs3, Tead4, Cops3, Pou2f1, Thoc1, Hand1, Egln1, Smarcc1, Med1, Elavl1, Dhx8, Gmnn, Mapk14, Recql4, Aurka, Hnf1b, Evx1, Cherp, Aurkb, Tubgcp2, Prl8a2,
Dctn6, Ehmt2, Hemk2, Smchd1, Dpm1, Gnpnat1, Cnot3, Ttc1, Polr1d, Itgb3, Pitrm1, Birc5, Ssrp1, Fzr1, Mis18a, Tbcc, t, Prim1, Cops5, H2az1, Rangap1, Denr, Rptor, Tfap2c, Bub3,
Med23, Exosc2, Il11ra1, Ddx3x, Itgb1, Mbtps1, Ttpa, Hgf, Chm, Erf, Rpain, Ncoa6, Bmp5, Txnrd1, Dcaf13, Cdk12, Pmm2, Nup93, Mcrs1, Pcyt1a, Pot1a, Ruvbl2, Mga, Sox2, Ndel1,
Klf5, Plac1, Prl4a1, Trim28, Pold1, Cenpa, Urb1, Zwint, Taf12, Esrrb, Pparg, Pbrm1, Terf1, Pprc1, Rtel1, Pdcd7, Tada3, Csde1, Uba3, Zpr1, Brca1, Cxxc1, Osbp, Incenp, Snx13,
Med20, Vps4b, Pou5f1, Prdm1, Dhx9, Haus4, Rbbp4, Itgb7, Rad54l2, Dnmt3l, Smn1, Mad2l1, Nrbp1, Scfd1, Elf5, Bptf, Cdh1, Asb4, Vps53, Smad4, Dnm1l, Lonp1, Chd8, Smad2, Atp2b1,
Pcgf6, Cdkn1c, Nanog, Zfp24, Fbxo5, Eny2, Syde1, Spint1, Cul7, Met, Arnt, Noc3l, Atp6v0c, Eomes, Gab3, Emg1, Sprtn, Ppp1r8, Kdm6a, Krt8, Alkbh1, Nbn, Frs2, Thoc3, Zfp830,
Ahctf1, Plcb3, Taf8, Trrap, Bard1, H13, Mtor, Lamb1, Fgfr2, Atad3a, Mapk1, Tfdp1, Brd4, Dad1, Mdfi, Ptbp1, Ets2, Nodal, Taf10, Cstf2, Ldoc1, Cdc25a, Enpp2, Nusap1, Cr1l,
Ddx18, Epcam, Cops2, Tlk2, Ctnna1, Rae1, Fhip1a, Ndufa13, Znhit1, Senp2, Pdcd2, Fbxl5, Ppp4c, Ect2, Aatf, Mecr, Cog1, Ube2i, Nubpl, Nf2, Syna, Nup214, Tsix, Serpinb5, Wdr36,
Mfn2, Ssb, Taf5, Dmbt1, Sall4, Ttk, Ctcf, Lama1, Trim59, Egfr, Gt(ROSA)26Sor, Pnpla6, Rybp, Kansl3, Smarca5, Mybl2, Polr1b, Chd4, Ctnnb1, Csnk2b, Cul3, Dut, Gab1, Map2k1, Sbno1

Identifier: MP:0004957
Parent terms: is a abnormal preimplantation embryo morphology
Child terms with annotated genes: abnormal inner cell mass morphology (110); abnormal blastocoele morphology (35); abnormal trophectoderm morphology (157)
